Compound: Gly-Pip-Glu
Species: Homo sapiens
Database: Probes & Drugs

Targets (7):
- GRIN1 (glutamate ionotropic receptor NMDA type subunit 1): biochemical pActivity 5.62
- GRIN2A (glutamate ionotropic receptor NMDA type subunit 2A): biochemical pActivity 5.62
- GRIN2B (glutamate ionotropic receptor NMDA type subunit 2B): biochemical pActivity 5.62
- GRIN2C (glutamate ionotropic receptor NMDA type subunit 2C): biochemical pActivity 5.62
- GRIN2D (glutamate ionotropic receptor NMDA type subunit 2D): biochemical pActivity 5.62
- GRIN3A (glutamate ionotropic receptor NMDA type subunit 3A): biochemical pActivity 5.62
- GRIN3B (glutamate ionotropic receptor NMDA type subunit 3B): biochemical pActivity 5.62
